Compounds and their targets, Probes & Drugs
Organism: Homo sapiens
Each line gives the genes, then the name.

TRPA1 (inhibitor; biochemical pActivity 8.03) -> GDC-6599
TRPA1 (inhibitor; biochemical pActivity 8.7) -> resolvin D2
TRPA1 (inhibitor; biochemical pActivity 8.77; cellular pActivity 8.78) -> GDC-0334
TRPC (covalent) -> PD195597
TRPC (inhibitor; covalent); KSI (inhibitor; covalent) -> PD193973
TRPC3 (agonist; biochemical pActivity 7.1); TRPC6 (agonist; biochemical pActivity 6.36) -> GSK1702934A
TRPC3 (antagonist; biochemical pActivity 6.14; cellular pActivity 6.14); ORAI1 (cellular pActivity 4.88); STIM1 (cellular pActivity 4.88) -> Pyr10
TRPC3 (cellular pActivity 6.4) -> JW-65
TRPC4 (antagonist; biochemical pActivity 7.34; cellular pActivity 7.34); KCNH2 (cellular pActivity 5.24); TRPC5 (antagonist; biochemical pActivity 8.03; cellular pActivity 8.03) -> HC-070
TRPC4 (inhibitor; biochemical pActivity 9.46; cellular pActivity 10.52); TRPC5 (inhibitor; biochemical pActivity 8.89; cellular pActivity 8.89); TRPC1 (cellular pActivity 9.72) -> Zerencotrep
TRPC5 (activator; biochemical pActivity 5.87) -> BTD
TRPC5 (activator; biochemical pActivity 7.08); TRPC4 (activator; biochemical pActivity 6.91) -> tonantzitlolone
TRPC5 (activator; biochemical pActivity 7.7) -> AM237
TRPC5 (agonist; biochemical pActivity 8.12; cellular pActivity 8.12); TRPC4 (agonist; biochemical pActivity 7.95; cellular pActivity 7.95) -> Englerin-A
TRPC5 (biochemical pActivity 8.08; cellular pActivity 8.1); TRPC4 (biochemical pActivity 7.75; cellular pActivity 7.75) -> Evifacotrep
TRPC5 (cellular pActivity 5.96) -> Tubeimoside I
TRPC5 (cellular pActivity 8.26); TRPC4 (cellular pActivity 8.4) -> TRPC4/5-IN-3
TRPC5 (inhibitor; biochemical pActivity 4.83; cellular pActivity 4.51); TRPC4 (cellular pActivity 4.11) -> AC1903
TRPC5 (inhibitor; biochemical pActivity 6.55; cellular pActivity 6.55) -> AM12
TRPC5 (inhibitor; biochemical pActivity 6.5; cellular pActivity 6.72); KCNH2 (cellular pActivity 5.06); TRPC4 (cellular pActivity 6.54) -> GFB-8438
TRPC6 (activator) -> PD008590
TRPC6 (activator) -> hyp 9
TRPC6 (activator) -> OptoDArG
TRPC6 (agonist) -> SLG
TRPC6 (agonist); TRPC2 (agonist) -> SAG
TRPC6 (agonist; biochemical pActivity 7.3) -> AM-0883
TRPC6 (antagonist; biochemical pActivity 6.36; cellular pActivity 6.3); TRPC3 (antagonist; biochemical pActivity 7.1; cellular pActivity 5.9) -> GSK 417651A
TRPC6 (antagonist; biochemical pActivity 8.4; cellular pActivity 8.4); TRPC3 (biochemical pActivity 8.3; cellular pActivity 7.5) -> GSK2332255B
TRPC6 (antagonist; biochemical pActivity 9.7) -> AM-1473
TRPC6 (biochemical pActivity 7.54) -> Apecotrep
TRPC6 (cellular pActivity 6.25) -> PD192239
TRPC6 (cellular pActivity 6.36) -> PD192206
TRPC6 (cellular pActivity 6.41) -> PD192232
TRPC6 (cellular pActivity 6.55) -> PD192198
TRPC6 (cellular pActivity 6.68) -> PD192218
TRPC6 (cellular pActivity 6.8) -> PD192216
TRPC6 (cellular pActivity 7.28) -> PD192202
TRPC6 (cellular pActivity 7.31) -> PD192230
TRPC6 (cellular pActivity 7.66) -> PD192227
TRPC6 (inhibitor; biochemical pActivity 6.0) -> PD198834
